GO term: ribosomal small subunit export from nucleus
Species: Caenorhabditis elegans
Database: Gene Ontology annotations
Description: The directed movement of a ribosomal small subunit from the nucleus into the cytoplasm.
Identifier: GO:0000056
Synonyms: ribosomal small subunit export from cell nucleus; ribosomal small subunit export out of nucleus; ribosomal small subunit transport from nucleus to cytoplasm; ribosomal small subunit-nucleus export
Parent terms: is a ribosomal subunit export from nucleus
Aspect: biological process
Evidence codes: IBA biological aspect of ancestor

Genes annotated directly: involved in, IBA (5):
C27F2.4, ran-1, T23D8.3, xpo-1, ZK792.5
